Organism: Saccharomyces cerevisiae S288C
Source: Alliance of Genome Resources disease annotations
Evidence codes: IEA electronic annotation

Associated genes (2):
- APT1 (adenine phosphoribosyltransferase APT1): implicated via orthology, IEA based on Aprt (Dme)
- APT2 (adenine phosphoribosyltransferase APT2): implicated via orthology, IEA based on Aprt (Dme)

Disease: Lesch-Nyhan syndrome
A purine-pyrimidine metabolic disorder characterized by mental retardation, spastic cerebral palsy, choreoathetosis, uric acid urinary stones, and self-destructive biting of fingers and lips that has material basis in mutation in the HPRT1 gene on chromosome Xq26.
Identifier: DOID:1919
Synonyms: choreoathetosis self mutilation hyperuricemia syndrome; choreoathetosis self mutilation syndrome; choreoathetosis self-mutilation syndromes; complete HGPRT deficiency disease; complete HPRT deficiencies; complete HPRT deficiency
Parent terms: is a X-linked recessive disease; is a syndrome; is a purine-pyrimidine metabolic disorder; is a Metabolic Brain Diseases, Inborn; is a X-Linked Intellectual Developmental Disorders
